Organism: Homo sapiens
Source: Enrichr library Enrichr Users Contributed Lists 2020
Set type: gene lists contributed by users
Resource: https://maayanlab.cloud/Enrichr

Genes (56):
WDR18, FLNA, RIPK1, OTUD7B, JAK1, NET1, JUP, HK1, ADK, HNRNPL, EPHB4, PLCB3, GOT1, TGFBI, MAPK1, GLMP, ALDH1A2, FKBP8, DTYMK, CCNG1, AOC1, PIAS1, WDR5, PRDX2, BIRC8,
GALK1, CAPN2, ABCB6, ATAT1, SNRPD2, NUDT1, HUWE1, COQ8A, TP53, KIF9, PTPN9, SIGIRR, CYFIP1, IGF2R, AOC3, PIM2, LGALS3, RGN, POLD3, GMPR2, RBM38, XIAP, SLC25A29, SUPT5H, SCMH1,
PAXBP1, GNPDA1, EPHA2, ID1, CTBP2, MET

Gene list: MSc/SK/High/>2/>Median/All/NoBenign
